ST8SIA6 (Homo sapiens): relations recorded in curated interaction databases

ST8SIA6 interacts with CRP (BioGRID) [PMID 33961781].